Organism: Homo sapiens
Source: ChEA3 tissue library, breast
Content: genes co-expressed with the factor in samples of this tissue

Co-expressed genes (300):
ANAPC1 SENP1 LEMD3 ZNF730 CBX5 PALB2 CCNT1 CCNJ RBM12 FAM168B AGO2 RMND5A ZBTB24 KLHL11 ZNF678 RP11-598P20.3 RP11-192M23.1 CS PAPOLA TOPBP1 RP11-15H20.8 ZCCHC2 GSK3B NEMP1 DIP2B
NARS1 DDI2 PMS2 NSD1 RP11-328C8.2 PDPK1 FUBP1 LARP4 JADE3 CAND1 CNOT1 LATS1 TEFM GTF3C4 AC004381.6 TSACC AP1G1 TRAPPC10 XPO4 POLR3B RP11-214J9.1 ZNF398 ZKSCAN2 DCTN5 TICRR
ATXN1L ZBTB6 ZKSCAN5 GABRB2 DYRK2 AC125232.1 PARG KDM3B TXLNG CCDC6 AREL1 NUP205 CTD-2017C7.3 ZNF782 CKAP5 RFWD3 PIK3R4 WAPL MIER3 XPOT GJA6P PRR14L KANSL2 STARD7 SP1
RP11-550A9.1 RPL21P116 NUP153 PTPN11 ARHGAP35 GRAMD4P5 TIMELESS GNL3 SYDE2 RP11-810O3.2 CST9LP1 RP4-635A23.4 UBFD1 RP11-136I14.3 AHCYP3 RP11-32B5.5 ATMIN XPO5 RP11-319C21.1 RBM22P13 WDR53 AC110299.5 PPAT RP11-241K18.2 UBE2Q2P16
SNRPCP1 CDY1 BRAP ATP5F1B PTBP3 PIP5K1A ASXL2 ANKRD18EP ZNF507 AL031664.1 HMBOX1 WASHC2FP IGHV1-14 ZSCAN32 NUP160 RP11-475E11.2 RBM12B GRHL2 RPL12P34 TMEM184C ZNF649 RFX7 HELZ ANKRD61 RP1-153P14.3
IGLV5-52 MTMR1 GAPDHP75 RP11-27I1.4 ZNF286A HUWE1 HAPSTR1 RP11-144G6.13 GXYLT1 ESRP1 YTHDF3 RP11-346E8.1 SLC25A44 OR4E1 AC007238.1 RBM27 RP1-37E16.12 SELENOI USP10 ICE1 OSBPL11 ZNF33CP EIF4H RP6-43L17.1 UBQLN4P2
AC092651.1 ZBTB2 KRTAP24-1 RNF169 RP11-256K7.1 SBNO1 SNRNP48 PLAGL2 SCYL2 AC098828.3 ZNF623 GIMD1 CBLL1 CAMSAP1 BLTP3B ZBTB33 AC013470.6 TCF20 SERPINE3 RP11-90O23.1 LRRC58 ZNF280C ASB7 FAM220A SCAF8
GDAP1L1 RFC3 INTS2 RACGAP1 TRIM23 EXOC8 COPB2 RP11-73B2.6 USP7 PRKCI CEP350 TRIM32 PUS7 TTF2 SOCS4 ATXN7 PROX2 FIGNL1 KDM5B TEX11 ARID2 SF3B3 DHX9 SIN3A EIF4G2
RNMT CPSF6 GINS1 PHLPP2 KDM6A POGK PROSER1 UBQLN1 DNAJC14 ILF2 RAVER2 ZNF664 SMCR8 COX7A2P2 ZNF12 MRPL49P1 DPRXP1 BTBD3 KIAA1549 ZNF652P1 CAV2 FBXW11 RP11-144L1.8 TSC22D2 RP11-713H12.1
HMGB1P20 TCP11L1 DCAF12 TADA1 CMTM4 PDS5A SGPL1 LARP4B GTF2E1 MLEC LSM12P1 ZNF184 NUP50 CIPC RPL7AP11 PLEKHM3 FANCD2 MCM4 ZBTB21 CSNK1G1 NCBP1 RRN3 UBE4A ELK4 AQR
UBR5 TASOR2 POLQ RCC2 THUMPD3 SMARCC1 CENPO NFXL1 IARS1 AMER1 SMG8 SLC39A9 IDE CYP4F25P KBTBD7 EEPD1 RPL21P13 POLA1 BAG5 FANCI PRKDC IPMK EAF1 ATXN7L3B ZNF614
ZNF510 PPM1H DDX20 RC3H2 TFAMP2 THAP12 LMTK2 BATF UBE2Q2P1 PLEKHA8 POMK PPP1R15B CCDC121 STRBP NAA25 SHCBP1L ZFP62 ALG10 ANKRD46 LMBRD2 MFAP3 SHISAL2B GSR LARP1 CTD-2290C23.1

Transcription factor: ZBTB39 (zinc finger and BTB domain containing 39)
